# Fanconi-Bickel Syndrome

Organism: Homo sapiens
Source: PathWhiz, Enrichment Map gene sets

Genes (13):
ALDOA, ENO1, G6PC1, GALM, GAPDH, GPI, HK2, PFKM, PGAM1, PGAM2, PKLR, SLC2A2, TPI1

Identifier: PW122116
